Guide to Pharmacology Chemical Ligands of Receptors
Organism: Homo sapiens
Source: Harmonizome
Chemical ligand-receptor interactions curated by experts

## α3IA
Genes: GABRA1, GABRA2, GABRA3, GABRA5

## L-serine
The L-enantiomer of serine. (Chemical Entities of Biological Interest Ontology, CHEBI_17115)
Genes: GPRC6A

## 5α-pregnan-3α-ol-20-one
Genes: GABRA1, GABRA2, GABRA3, GABRA4, GABRA5, GABRA6

## mast cell degranulating peptide
Genes: KCNA1, KCNA2, KCNA6

## α-conotoxin MII [H9A L15A]
Genes: CHRNA6

## α-KTx 13.2
Genes: KCNA2

## galanin(1-13)amide
Genes: GALR1

## α-methylphenylalanine
Genes: PAH

## 5-oxo-15-HETE
Genes: OXER1

## vitamin K2
Genes: NR1I2

## 4-{[3-({[(2E)-6 6-dimethylhept-2-en-4-yn-1-yl](ethyl)amino}methyl)phenoxymethyl]dimethylsilyl}benzonitrile
Genes: FDFT1

## [L-Bpa5 Ile13]motilin (human)
Genes: MLNR

## (3R 6E)-7-[6-tert-butyl-4-(4-fluorophenyl)-2-(propan-2-yl)pyridin-3-yl]-3 5-dihydroxyhept-6-enoate
Genes: HMGCR

## (1S 3Z)-3-{2-[(1R 3aS 7aR)-1-(6-hydroxy-6-methylheptan-2-yl)-7a-methyl-octahydro-1H-inden-4-yl]ethylidene}-4 4-dimethylcyclohexan-1-ol
Genes: HMGCR

## clopidogrel (active metabolite)
Genes: P2RY12

## 5-oxo-ODE
Genes: OXER1

## 7α-NH2-ginkgolide B
Genes: PTAFR

## (4S 6S)-6-{2-[1-benzyl-5-(4-fluorophenyl)-3-(propan-2-yl)-1H-pyrazol-4-yl]ethyl}-4-hydroxyoxan-2-one
Genes: HMGCR

## BBL-454
Genes: CCKBR

## 1-benzyl-N-(4-cyclohexylphenyl)-4-hydroxy-2-oxo-2 5-dihydro-1H-pyrrole-3-carboxamide
Genes: FDPS

## 15-deoxy-Δ12 14-PGD2
Genes: PTGDR2

## 2-{2-[(3R 5S)-7-chloro-5-(2 3-dimethoxyphenyl)-1-(3-hydroxy-2 2-dimethylpropyl)-2-oxo-1 2 3 5-tetrahydro-4 1-benzoxazepin-3-yl]acetamido}acetic acid
Genes: FDFT1

## N/OFQ-(1-13)-NH2
Genes: OPRL1

## L-arginine
An L-alpha-amino acid that is the L-isomer of arginine. (Chemical Entities of Biological Interest Ontology, CHEBI_16467)
Genes: GPRC6A

## neuropeptide-α
Genes: TACR1

## (1S 2S 3S 5R)-1-(carboxymethyl)-3 5-bis({[(4-phenoxyphenyl)methyl](propyl)carbamoyl})cyclopentane-1 2-dicarboxylic acid
Genes: FDFT1

## N-methyl-Phe-Lys-Pro-D-Cha-Trp-D-Arg-CO2H
Genes: C5AR1

## 7α-Cl-ginkgolide B
Genes: PTAFR

## α-conotoxin PIA
Genes: CHRNA6

## 1 2 3-benzenetricarboxylic acid
Genes: SLC25A1

